SLC3A2 (Homo sapiens): relations recorded in curated interaction databases

SLC3A2 interacts with AAR2 (BioGRID) [PMID 28515276]; ABHD14A (BioGRID) [PMID 33961781]; ACE2 (BioGRID) [PMID 36057605, 36584595]; ACIN1 (BioGRID) [PMID 26344197]; ACP3 (BioGRID) [PMID 28675297]; ADAM10 (IntAct) [PMID 26686862]; AFDN (BioGRID) [PMID 34079125]; AGR2 (BioGRID) [PMID 30575818]; AHCY (IntAct) [PMID 28877994]; ANKFY1 (BioGRID) [PMID 34079125]; ANLN (BioGRID) [PMID 31586073]; ANPEP (BioGRID) [PMID 34709727]; APBB1 (IntAct) [PMID 24284412]; APP (IntAct) [PMID 30664241]; ARF5 (BioGRID) [PMID 35844135]; ARF6 (IntAct/BioGRID) [PMID 17353931, 34079125, 35844135]; ARHGAP24 (BioGRID) [PMID 36168627]; ARL1 (BioGRID) [PMID 35844135]; ARL13B (BioGRID) [PMID 35844135]; ARL14 (BioGRID) [PMID 35844135]; ARL15 (BioGRID) [PMID 35844135]; ARL4C (BioGRID) [PMID 35844135]; ARL5A (BioGRID) [PMID 35844135]; ARMC8 (BioGRID) [PMID 29911972]; ASB11 (BioGRID) [PMID 24337577].
SLC3A2 interacts with ASB5 (BioGRID) [PMID 24337577]; ASXL1 (BioGRID) [PMID 32683582]; ATF1 (BIND) [PMID 15806162]; ATF2 (BIND/IntAct/BioGRID) [PMID 15546613, 22304920]; ATG9A (BioGRID) [PMID 34369648]; ATOH1 (BioGRID) [PMID 27542412]; ATP1A1 (BioGRID) [PMID 35271311, 35681168]; ATP2A2 (BioGRID) [PMID 22939629]; ATXN3 (IntAct/BioGRID) [PMID 26496610, 30455355]; AURKA (BioGRID) [PMID 32989298]; AURKB (BioGRID) [PMID 31586073]; AXL (BioGRID) [PMID 35022314]; B2M (IntAct) [PMID 28169297]; B3GAT1 (BioGRID) [PMID 34079125]; BAG5 (BioGRID) [PMID 32850835]; BCL3 (BIND) [PMID 15829968]; BET1 (IntAct/BioGRID) [PMID 29568061]; BIRC3 (BioGRID) [PMID 30948266]; BRF2 (IntAct/BioGRID) [PMID 17353931]; BSG (BioGRID) [PMID 26344197, 34709727]; BTRC (BioGRID) [PMID 36199071]; C11orf52 (BioGRID) [PMID 34079125]; CA9 (BioGRID) [PMID 28692057]; CANX (IntAct/BioGRID) [PMID 29568061, 35271311]; CAV1 (BioGRID) [PMID 34079125].
SLC3A2 interacts with CAV2 (IntAct/BioGRID) [PMID 31980649]; CAVIN2 (BioGRID) [PMID 35831314]; CCDC158 (IntAct/BioGRID) [PMID 30021884]; CCDC8 (BioGRID) [PMID 24711643]; CCNF (BioGRID) [PMID 33729478, 36114006]; CCR4 (IntAct/BioGRID) [PMID 28298427]; CD44 (IntAct/BioGRID) [PMID 21397861, 22939629]; CD81 (IntAct/BioGRID) [PMID 30024968, 32900848]; CD9 (IntAct) [PMID 23289620, 26686862]; CDC42 (BioGRID) [PMID 31871319]; CDC73 (BioGRID) [PMID 27462432]; CDH1 (BioGRID) [PMID 25468996]; CDK7 (BioGRID) [PMID 36042349]; CFTR (IntAct) [PMID 36012204]; CHMP4C (BioGRID) [PMID 31586073]; CHUK (BIND) [PMID 15494311, 15808510]; CIC (BioGRID) [PMID 29844126]; CIT (BioGRID) [PMID 31586073]; CLDN4 (BioGRID) [PMID 36237976]; CLPP (BioGRID) [PMID 32628020]; CNR2 (IntAct/BioGRID) [PMID 31616248]; COPS5 (BioGRID) [PMID 31950832]; COX8A (BioGRID) [PMID 34079125]; CRBN (BioGRID) [PMID 33571422]; CREB1 (BIND) [PMID 15806162].
SLC3A2 interacts with CREBBP (BIND) [PMID 15808510]; CST1 (BioGRID) [PMID 36369321]; CTBP1 (IntAct) [PMID 31041561]; CTDSPL (IntAct/BioGRID) [PMID 27880917]; CTNNB1 (BIND) [PMID 15592430, 15829968]; CTTN (IntAct) [PMID 28877994]; CUL3 (BioGRID) [PMID 21145461, 35563538]; CUL7 (BioGRID) [PMID 24711643, 31343991]; CXADR (BioGRID) [PMID 34079125]; CXCR4 (BioGRID) [PMID 33961781]; CYB5B (BioGRID) [PMID 31536960]; CYB5R3 (BioGRID) [PMID 31536960]; CYLD (BioGRID) [PMID 27591049]; DAG1 (IntAct) [PMID 30914516]; DCAF8 (BioGRID) [PMID 35831314]; DDIT4 (IntAct) [PMID 32814053]; DDRGK1 (BioGRID) [PMID 32807901]; DIPK1A (BioGRID) [PMID 33961781]; DIRAS3 (BioGRID) [PMID 34079125]; DNAJC1 (BioGRID) [PMID 33957083]; DNAJC5 (BioGRID) [PMID 33957083]; DPP4 (BioGRID) [PMID 34709727]; DUSP12 (BioGRID) [PMID 28675297]; DUSP23 (BioGRID) [PMID 28675297]; DUSP6 (BioGRID) [PMID 28675297].
SLC3A2 interacts with DUSP7 (BioGRID) [PMID 28675297]; DUSP9 (BioGRID) [PMID 28675297]; E2F1 (BIND) [PMID 11799067, 15574337]; E2F2 (BIND) [PMID 15574337]; E2F3 (BIND) [PMID 15574337]; E2F4 (BIND) [PMID 11799067, 15525513, 15782160]; EBAG9 (BioGRID) [PMID 34079125]; EBP (IntAct/BioGRID) [PMID 32296183]; ECT2 (BioGRID) [PMID 31586073]; EFTUD2 (BioGRID) [PMID 28515276]; EGFR (IntAct/BioGRID/HPRD) [PMID 15657067, 16799092, 24189400, 24797263]; EGLN3 (BioGRID) [PMID 26972000]; EIF3I (BioGRID) [PMID 26344197]; ELK1 (BIND) [PMID 15806162]; ELOB (BioGRID) [PMID 31253590]; ELOVL5 (BioGRID) [PMID 34079125]; EMC2 (BioGRID) [PMID 27342126]; EP300 (BIND/BioGRID) [PMID 15494311, 33742100]; EPB41L4A (BioGRID) [PMID 34079125]; EPHA7 (IntAct/BioGRID) [PMID 35384245]; ERBB2 (BIND/IntAct) [PMID 15380516, 24189400]; ERCC3 (BIND) [PMID 15893730]; ERGIC1 (BioGRID) [PMID 34079125]; ESR1 (BIND/IntAct/BioGRID) [PMID 15808510, 31527615]; ESRRB (BioGRID) [PMID 24189400].
SLC3A2 interacts with ESX1 (BIND) [PMID 15897875]; EYA2 (BioGRID) [PMID 28675297]; EYA3 (BioGRID) [PMID 28675297]; EZH2 (BioGRID) [PMID 36517590]; EZR (BioGRID) [PMID 34079125]; FBP1 (BioGRID) [PMID 32041737]; FBXO6 (BioGRID) [PMID 32409323]; FGFR1 (IntAct/BioGRID) [PMID 35384245]; FLNA (IntAct) [PMID 32814053]; FLOT1 (BioGRID) [PMID 34079125]; FN1 (IntAct/BioGRID) [PMID 19738201]; FNDC3A (BioGRID) [PMID 32963011]; FOLR1 (BioGRID) [PMID 34185411]; FZR1 (BioGRID) [PMID 33306668]; GALNT7 (BioGRID) [PMID 33961781]; GET1 (BioGRID) [PMID 33961781]; GJA1 (BioGRID) [PMID 34079125]; GJD3 (BioGRID) [PMID 34079125]; GNAI2 (BioGRID) [PMID 26344197]; GPD1L (BioGRID) [PMID 33961781]; GPR37 (IntAct/BioGRID) [PMID 28298427]; GPS1 (BioGRID) [PMID 35831314]; GSK3B (BioGRID) [PMID 30711629]; GSTK1 (IntAct/BioGRID) [PMID 17353931]; GTF2B (BIND) [PMID 15897875].
SLC3A2 interacts with H3-4 (BIND) [PMID 15494311]; HADHB (BioGRID) [PMID 31536960]; HDAC2 (BioGRID) [PMID 30737378]; HDAC3 (BIND) [PMID 15494311, 15829968]; HDAC6 (BioGRID) [PMID 35676659]; HEXIM1 (BioGRID) [PMID 29845934]; HNRNPD (BioGRID) [PMID 15231747]; HRAS (IntAct/BioGRID) [PMID 30194290, 30442766]; HSD17B11 (BioGRID) [PMID 34079125]; HSD3B7 (BioGRID) [PMID 34079125]; HSP90AA1 (BioGRID) [PMID 33571422]; HSPA1A (BioGRID) [PMID 32687490]; HSPA1B (BioGRID) [PMID 32687490]; HSPA5 (BioGRID) [PMID 36042349]; HSPA7 (BioGRID) [PMID 32687490]; HSPA8 (BioGRID) [PMID 32687490]; HSPB1 (IntAct) [PMID 32814053]; ICAM1 (HPRD) [PMID 12716892]; IFI35 (BIND) [PMID 15380516]; IFITM3 (IntAct/BioGRID) [PMID 30833792]; IFT27 (IntAct) [PMID 27173435]; IKBKB (BIND) [PMID 15494311]; ISG15 (BioGRID) [PMID 33024031]; ITCH (BioGRID) [PMID 26508657]; ITFG1 (BioGRID) [PMID 25437307].
SLC3A2 interacts with ITGA7 (BioGRID) [PMID 33961781]; ITGB1 (BioGRID/HPRD) [PMID 11507094, 12181350]; JUN (BIND/IntAct) [PMID 15546613, 15806162, 25609649]; KAT5 (BIND) [PMID 15829968]; KCNJ2 (IntAct) [PMID 32541000]; KCNK3 (IntAct) [PMID 36012204]; KIF14 (BioGRID) [PMID 31586073]; KIF1B (IntAct) [PMID 32814053]; KIF23 (BioGRID) [PMID 31586073]; KLF2 (BIND) [PMID 15735666]; KPNA5 (IntAct) [PMID 25158218]; KRAS (IntAct/BioGRID) [PMID 30194290, 30442766, 34079125]; LAMP1 (IntAct/BioGRID) [PMID 29568061, 34079125]; LAMP2 (BioGRID) [PMID 34079125]; LAMP3 (BioGRID) [PMID 34079125]; LAMTOR1 (BioGRID) [PMID 34079125]; LARGE1 (BioGRID) [PMID 33961781]; LAT (BioGRID) [PMID 33571422]; LCK (BioGRID) [PMID 34079125]; LGALS3 (BioGRID) [PMID 24755837, 888800000759]; LGALS9 (BioGRID) [PMID 31995728]; LGR4 (BioGRID) [PMID 24639526]; LMAN1 (BioGRID) [PMID 34079125]; LMBR1L (BioGRID) [PMID 31073040]; LOXL2 (BioGRID) [PMID 31409639].
SLC3A2 interacts with LRFN1 (BioGRID) [PMID 33961781]; LRIF1 (IntAct) [PMID 32814053]; LRRC61 (BioGRID) [PMID 33957083]; LRRK2 (IntAct) [PMID 31046837]; LYN (BioGRID) [PMID 34079125]; MAD2L2 (IntAct/BioGRID) [PMID 29656893, 30022168]; MAP1B (BioGRID) [PMID 35777956]; MAP2K3 (IntAct/BioGRID) [PMID 31980649]; MAP3K1 (BIND) [PMID 15829968]; MAPK7 (IntAct/BioGRID) [PMID 31980649]; MAPT (IntAct) [PMID 26402096, 32812023, 35063084]; MARCHF2 (BioGRID) [PMID 32614325]; MARCHF3 (BioGRID) [PMID 32614325]; MARCKS (BioGRID) [PMID 34079125]; MAT2A (IntAct) [PMID 32814053]; MBD1 (BIND) [PMID 14633992]; MBD2 (BIND) [PMID 14633992]; MBD3 (BIND) [PMID 14633992]; MBOAT1 (IntAct/BioGRID) [PMID 26496610]; MCM2 (BioGRID) [PMID 25963833]; MECOM (BioGRID) [PMID 30462309]; MECP2 (BIND) [PMID 14633992]; MED1 (BIND) [PMID 15989967]; MEN1 (BioGRID) [PMID 35850772]; METTL14 (IntAct/BioGRID) [PMID 29507755].
SLC3A2 interacts with MGAT4B (BioGRID) [PMID 33961781]; MGST1 (BioGRID) [PMID 31536960]; MMGT1 (BioGRID) [PMID 27342126]; MMS19 (BioGRID) [PMID 22678362]; MRPS9 (BioGRID) [PMID 22939629]; MTMR7 (BioGRID) [PMID 28675297]; MTNR1B (IntAct/BioGRID) [PMID 26514267]; MTSS1 (BioGRID) [PMID 35122005]; MYC (BIND/BioGRID) [PMID 15856024, 29467282, 36424410]; MYCN (BIND) [PMID 15660126]; NAA40 (BioGRID) [PMID 33916271]; NAPA (IntAct) [PMID 28877994]; NAPG (IntAct) [PMID 28877994]; NCBP1 (IntAct) [PMID 32960270]; NCBP3 (IntAct) [PMID 32960270]; NCOA3 (BIND) [PMID 15808510]; NCOR1 (BIND) [PMID 15829968]; NCOR2 (BIND) [PMID 15494311]; NDUFS3 (BioGRID) [PMID 22939629]; NEK6 (IntAct) [PMID 17353931]; NFKB1 (BIND) [PMID 15494311, 15829968]; NFKBIA (BioGRID) [PMID 32912968]; NIPSNAP2 (BioGRID) [PMID 31536960]; NOS2 (BioGRID) [PMID 23438482]; NPC1 (BioGRID) [PMID 33144569].
SLC3A2 interacts with NPSR1 (IntAct/BioGRID) [PMID 28298427]; NR3C1 (BioGRID) [PMID 31182584, 35124280]; NRAS (IntAct/BioGRID) [PMID 30194290, 30442766]; NTRK1 (BioGRID) [PMID 25921289]; NTRK3 (IntAct/BioGRID) [PMID 35384245]; NUDCD2 (BioGRID) [PMID 32665550]; OCLN (BioGRID) [PMID 34079125]; OCRL (IntAct) [PMID 25107275]; ORC2 (BIND) [PMID 15910003]; OTUB1 (IntAct/BioGRID) [PMID 26752685]; PAGE4 (BioGRID) [PMID 32698014]; PAK1 (IntAct/BioGRID) [PMID 31980649]; PANX1 (BioGRID) [PMID 34079125]; PARD3 (BioGRID) [PMID 34079125]; PARP1 (BioGRID) [PMID 35013556]; PCDH7 (BioGRID) [PMID 36762613]; PDGFRB (IntAct/BioGRID) [PMID 35384245]; PHAX (BioGRID) [PMID 35831314]; PHB1 (BioGRID) [PMID 27025967]; PHB2 (IntAct) [PMID 17353931]; PHGDH (IntAct) [PMID 28877994]; PHLDA3 (IntAct) [PMID 17353931]; PHLPP1 (BioGRID) [PMID 33397691]; PIAS2 (BIND) [PMID 15580267]; PIGB (BioGRID) [PMID 33961781].
SLC3A2 interacts with PIGR (BioGRID) [PMID 34638806]; PIH1D1 (BioGRID) [PMID 28515276]; PINK1 (BioGRID) [PMID 31300519]; PKHD1 (BioGRID) [PMID 34079125]; PKM (BioGRID) [PMID 26344197]; PLD3 (BioGRID) [PMID 35007762]; PLD4 (BioGRID) [PMID 35007762]; PLEKHA7 (IntAct) [PMID 28877994]; PMAIP1 (BioGRID) [PMID 32913203]; PML (BioGRID) [PMID 34795231]; POLR2A (BIND) [PMID 15565158, 15808510, 15829968, 15899964]; POMK (IntAct/BioGRID) [PMID 32707033]; POMT1 (BioGRID) [PMID 33961781]; PRDM16 (BioGRID) [PMID 30462309]; PRKN (BioGRID) [PMID 35509820]; PRNP (BioGRID) [PMID 36543142]; PRPF8 (BioGRID) [PMID 28515276]; PRXL2A (BioGRID) [PMID 33961781]; PTBP1 (BioGRID) [PMID 26344197]; PTP4A3 (IntAct) [PMID 17353931]; PTPRH (BioGRID) [PMID 28675297]; PTPRO (BioGRID) [PMID 28675297]; PXN (BIND) [PMID 15163412]; RAB11A (BioGRID) [PMID 34079125, 35271311, 37232246]; RAB11FIP1 (BioGRID) [PMID 34638806].
SLC3A2 interacts with RAB25 (BioGRID) [PMID 37232246]; RAB2A (BioGRID) [PMID 34079125]; RAB35 (BioGRID) [PMID 34079125]; RAB3B (BioGRID) [PMID 34079125]; RAB4A (BioGRID) [PMID 34079125, 37232246]; RAB5A (BioGRID) [PMID 34079125]; RAB5C (BioGRID) [PMID 34079125]; RAB7A (BioGRID) [PMID 34432599]; RAB9A (IntAct/BioGRID) [PMID 29568061, 34079125]; RAC1 (BioGRID) [PMID 31871319]; RAC2 (BioGRID) [PMID 31871319]; RAC3 (BioGRID) [PMID 31871319]; RAD18 (BioGRID) [PMID 27377895]; RB1 (BIND) [PMID 15716956]; RBL2 (BIND) [PMID 15525513]; RBM39 (BioGRID) [PMID 28302793]; RDX (BioGRID) [PMID 34079125]; RECQL4 (BioGRID) [PMID 29229926]; RELA (BIND) [PMID 15494311, 15652748, 15660126]; RHBDF2 (BioGRID) [PMID 31177093]; RHOA (IntAct/BioGRID) [PMID 31871319, 31980649]; RHOB (BioGRID) [PMID 31871319, 34079125]; RHOC (BioGRID) [PMID 31871319]; RHOD (BioGRID) [PMID 31871319]; RHOF (BioGRID) [PMID 31871319].
SLC3A2 interacts with RHOG (BioGRID) [PMID 31871319]; RHOH (BioGRID) [PMID 31871319]; RHOJ (BioGRID) [PMID 31871319]; RHOQ (BioGRID) [PMID 31871319]; RHOU (BioGRID) [PMID 31871319]; RHOV (BioGRID) [PMID 31871319]; RIGI (BioGRID) [PMID 32513696]; RIN3 (IntAct/BioGRID) [PMID 32552912]; RMC1 (IntAct/BioGRID) [PMID 33144569]; RND1 (BioGRID) [PMID 31871319]; RND2 (BioGRID) [PMID 31871319]; RND3 (BioGRID) [PMID 31871319]; RNF169 (IntAct) [PMID 21252943]; RNF4 (BioGRID) [PMID 29180619]; RPN1 (IntAct/BioGRID) [PMID 28877994, 34079125]; RPN2 (BioGRID) [PMID 34079125]; RPRD1B (IntAct) [PMID 28877994]; RPS6KA2 (BioGRID) [PMID 31678930]; RPS6KB2 (BioGRID) [PMID 25324306]; RPSA (IntAct) [PMID 28877994]; RRBP1 (IntAct) [PMID 28877994]; RSPRY1 (IntAct) [PMID 28877994]; RUFY1 (BioGRID) [PMID 36282215]; RUVBL1 (BIND) [PMID 15829968]; RUVBL2 (BIND) [PMID 15829968].
SLC3A2 interacts with RYBP (IntAct/BioGRID) [PMID 34316702]; SAFB (IntAct) [PMID 28877994]; SDC3 (BioGRID) [PMID 28675297]; SDC4 (IntAct) [PMID 28877994]; SEC13 (IntAct) [PMID 28877994]; SEC23A (IntAct) [PMID 28877994]; SEC23B (IntAct) [PMID 28877994]; SEC24C (IntAct) [PMID 28877994]; SEC61B (BioGRID) [PMID 32788342, 34079125]; SEC62 (BioGRID) [PMID 34079125]; SEH1L (IntAct) [PMID 28877994]; SEMA6A (BioGRID) [PMID 33961781]; SEMA7A (IntAct) [PMID 28877994]; SEPHS1 (IntAct) [PMID 28877994]; SEPTIN10 (BioGRID) [PMID 34079125]; SEPTIN2 (IntAct) [PMID 28877994]; SEPTIN7 (IntAct) [PMID 28877994]; SERPINB13 (BIND) [PMID 15829968]; SERPINH1 (IntAct) [PMID 28877994]; SET (IntAct) [PMID 28877994]; SETD1A (IntAct) [PMID 28877994]; SF1 (IntAct) [PMID 28877994]; SFPQ (IntAct) [PMID 28877994]; SGF29 (IntAct) [PMID 28877994]; SGTA (IntAct) [PMID 28877994].
SLC3A2 interacts with SH3GL1 (IntAct) [PMID 28877994]; SH3KBP1 (IntAct) [PMID 28877994]; SHKBP1 (IntAct) [PMID 28877994]; SIPA1L3 (IntAct) [PMID 28877994]; SLBP (IntAct) [PMID 28877994]; SLC15A4 (IntAct) [PMID 32433612]; SLC16A10 (BioGRID) [PMID 33961781]; SLC16A11 (IntAct) [PMID 28666119]; SLC1A2 (BioGRID) [PMID 34709416]; SLC25A4 (BioGRID) [PMID 31536960]; SLC6A3 (BioGRID) [PMID 34709416]; SLC6A5 (BioGRID) [PMID 34709416]; SLC6A9 (BioGRID) [PMID 34709416]; SLC7A10 (HPRD) [PMID 15458438]; SLC7A11 (IntAct/BioGRID/HPRD) [PMID 12235164, 30709928, 32296183, 34709416]; SLC7A5 (IntAct/BioGRID/HPRD) [PMID 9829974, 30867591, 31160781, 35271311]; SLC7A6 (BioGRID/HPRD) [PMID 11507094, 35271311]; SLC7A7 (BioGRID/HPRD) [PMID 9829974, 9878049]; SLC7A8 (IntAct/BioGRID/HPRD) [PMID 11311135, 12716892, 32296183, 33961781]; SMARCC1 (BioGRID) [PMID 35831314]; SMN1 (IntAct) [PMID 28877994]; SMN2 (IntAct) [PMID 28877994]; SMTN (IntAct) [PMID 28877994]; SMURF1 (BioGRID) [PMID 34662580]; SNRNP70 (IntAct) [PMID 28877994].
SLC3A2 interacts with SNW1 (IntAct) [PMID 28877994]; SNX9 (IntAct) [PMID 28877994]; SOAT1 (IntAct/BioGRID) [PMID 29128334]; SORBS1 (IntAct) [PMID 28877994]; SORBS2 (IntAct) [PMID 28877994]; SP1 (BIND) [PMID 11988536]; SPINT1 (IntAct) [PMID 28877994]; SPOP (BioGRID) [PMID 32905556]; SPRTN (BioGRID) [PMID 33567341]; SPTAN1 (IntAct) [PMID 28877994]; SPTBN1 (IntAct) [PMID 28877994]; SQSTM1 (IntAct) [PMID 28877994]; SRC (IntAct) [PMID 28877994]; SRF (BIND) [PMID 15806162]; SRRM2 (IntAct) [PMID 28877994]; SRRT (IntAct) [PMID 28877994]; SRSF3 (BioGRID) [PMID 26344197]; SSR1 (IntAct) [PMID 28877994]; STIP1 (BioGRID) [PMID 33239621]; STK32C (IntAct/BioGRID) [PMID 32707033]; STOML2 (IntAct) [PMID 28877994]; STON2 (IntAct) [PMID 28877994]; STX4 (BioGRID) [PMID 34079125]; STX6 (BioGRID) [PMID 34079125]; STX7 (BioGRID) [PMID 34079125].
SLC3A2 interacts with STYK1 (IntAct/BioGRID) [PMID 35384245]; STYXL1 (BioGRID) [PMID 28675297]; SWSAP1 (IntAct) [PMID 31665741]; TAB2 (BIND) [PMID 15829968]; TAF1 (BIND) [PMID 15899964, 15988478]; TES (BioGRID) [PMID 28378594]; TGOLN2 (IntAct/BioGRID) [PMID 29568061, 35696571]; TLCD3A (BioGRID/HPRD) [PMID 12270127]; TMEM17 (IntAct/BioGRID) [PMID 26638075]; TMEM216 (IntAct/BioGRID) [PMID 26638075]; TMPO (BioGRID) [PMID 28902428]; TMT1A (BioGRID) [PMID 34079125]; TNFSF9 (BioGRID) [PMID 33961781]; TP53 (BioGRID) [PMID 32807901]; TRA2B (BioGRID) [PMID 26344197]; TRIM14 (BioGRID) [PMID 29053956]; TRIM25 (BioGRID) [PMID 29117863]; TRIM33 (BioGRID) [PMID 36261009]; TRIM67 (BioGRID) [PMID 36215168]; TSC22D1 (IntAct) [PMID 17353931]; TSPAN15 (IntAct) [PMID 26686862]; TSPAN5 (IntAct) [PMID 26686862]; TXNIP (BioGRID) [PMID 27437069]; TYRO3 (IntAct/BioGRID) [PMID 35384245]; U2AF2 (BioGRID) [PMID 26641092].
SLC3A2 interacts with UBE2D1 (BIND) [PMID 15494311]; UBQLN2 (BioGRID) [PMID 30442662]; UFL1 (BioGRID) [PMID 32807901]; UGT8 (BioGRID) [PMID 33961781]; VAMP3 (BioGRID) [PMID 22939629]; VCP (BioGRID) [PMID 23383273, 35562734]; VDAC1 (IntAct/BioGRID) [PMID 29128334, 31536960]; VHL (BioGRID) [PMID 22234250]; VIRMA (BioGRID) [PMID 29507755]; WDR5 (BioGRID) [PMID 33022573]; WFS1 (IntAct) [PMID 32814053]; WWOX (BioGRID) [PMID 30619736]; XPR1 (BioGRID) [PMID 33961781]; XRCC5 (BIND) [PMID 15910003]; YWHAE (BIND) [PMID 15494311]; ZBTB17 (BIND) [PMID 15856024]; ZBTB33 (BIND) [PMID 15543138]; ZC3H18 (BioGRID) [PMID 26344197]; ZFPL1 (BioGRID) [PMID 34079125]; ZNF598 (BioGRID) [PMID 28685749]; ZRANB1 (BioGRID) [PMID 35944360].
SLC3A2 is in a complex with ITGAV (CORUM) [PMID 18032696]; ITGB1 (CORUM) [PMID 11507094]; ITGB3 (CORUM) [PMID 18032696]; SLC7A10 (IntAct) [PMID 10734121, 10863037, 14681455, 36830670]; SLC7A11 (IntAct) [PMID 11417227, 14681455, 34880232, 36830670]; SLC7A5 (IntAct) [PMID 9751058, 14681455, 30867591, 33758168]; SLC7A6 (IntAct) [PMID 10903140, 11311135, 14681455, 23940088, 36830670]; SLC7A7 (IntAct) [PMID 9878049, 11311135, 14681455, 23940088, 36830670]; SLC7A8 (IntAct/CORUM) [PMID 11507094, 14681455, 33758168, 36310334].